SPASTIC PARAPLEGIA
Homo sapiens, Enrichr library ClinVar 2025

Set type: genes associated with a disease
Resource: https://www.ncbi.nlm.nih.gov/clinvar/

Genes (48):
- ABCD1 (ATP binding cassette subfamily D member 1)
- AP4B1 (adaptor related protein complex 4 subunit beta 1)
- AP4E1 (adaptor related protein complex 4 subunit epsilon 1)
- AP4M1 (adaptor related protein complex 4 subunit mu 1)
- AP4S1 (adaptor related protein complex 4 subunit sigma 1)
- ARSI (arylsulfatase family member I)
- B4GALNT1 (beta-1,4-N-acetyl-galactosaminyltransferase 1)
- BCL11B (BCL11 transcription factor B)
- CYP2U1 (cytochrome P450 family 2 subfamily U member 1)
- CYP7B1 (cytochrome P450 family 7 subfamily B member 1)
- ERLIN2 (ER lipid raft associated 2)
- FA2H (fatty acid 2-hydroxylase)
- GBA2 (glucosylceramidase beta 2)
- GFAP (glial fibrillary acidic protein)
- GJC2 (gap junction protein gamma 2)
- HPDL (4-hydroxyphenylpyruvate dioxygenase like)
- HSPD1 (heat shock protein family D (Hsp60) member 1)
- KDM5C (lysine demethylase 5C)
- KIDINS220 (kinase D interacting substrate 220)
- KIF1A (kinesin family member 1A)
- KIF5A (kinesin family member 5A)
- KLC3 (kinesin light chain 3)
- L1CAM (L1 cell adhesion molecule)
- LRBA (LPS responsive beige-like anchor protein)
- MARS1 (methionyl-tRNA synthetase 1)
- MTM1 (myotubularin 1)
- MTRFR (mitochondrial translation release factor in rescue)
- NIPA1 (NIPA magnesium transporter 1)
- PCYT2 (phosphate cytidylyltransferase 2, ethanolamine)
- PI4KA (phosphatidylinositol 4-kinase alpha)
- REEP1 (receptor accessory protein 1)
- RNF170 (ring finger protein 170)
- RTN2 (reticulon 2)
- SACS (sacsin molecular chaperone)
- SELENOI (selenoprotein I)
- SLC16A2 (solute carrier family 16 member 2)
- SLC19A3 (solute carrier family 19 member 3)
- SLC33A1 (solute carrier family 33 member 1)
- SPAST (spastin)
- SPG11 (SPG11 vesicle trafficking associated, spatacsin)
- SPG7 (SPG7 matrix AAA peptidase subunit, paraplegin)
- SPTAN1 (spectrin alpha, non-erythrocytic 1)
- UBAP1 (ubiquitin associated protein 1)
- UCHL1 (ubiquitin C-terminal hydrolase L1)
- VAMP1 (vesicle associated membrane protein 1)
- WASHC5 (WASH complex subunit 5)
- ZFYVE26 (zinc finger FYVE-type containing 26)
- ZFYVE27 (zinc finger FYVE-type containing 27)
